GO term: response to bacterium
Species: Xenopus tropicalis
Database: Gene Ontology annotations
Description: Any process that results in a change in state or activity of a cell or an organism (in terms of movement, secretion, enzyme production, gene expression, etc.) as a result of a stimulus from a bacterium.
Identifier: GO:0009617
Synonyms: response to bacteria
Parent terms: is a response to other organism
Child terms with annotated genes: response to molecule of bacterial origin (26); detection of bacterium (3); defense response to bacterium (38)
Aspect: biological process
Evidence codes: IBA biological aspect of ancestor; IEA electronic annotation; ISS sequence or structural similarity

Genes annotated directly (5):
- c2 (complement C2): involved in, IBA
- cfb (complement factor B): involved in, IBA
- mdk (midkine): acts upstream of or within, ISS; IEA
- ptn (pleiotrophin): acts upstream of or within, IEA
- trac (T cell receptor alpha constant): involved in, IBA

Further genes annotated to more specific terms (64):
- leap2 (liver expressed antimicrobial peptide 2)
- LOC100495326
- bpi (bactericidal permeability increasing protein (provisional))
- shpk (sedoheptulokinase)
- chga (chromogranin A)
- il1b (interleukin 1 beta)
- lyg2 (lysozyme G-like 2)
- pglyrp2 (peptidoglycan recognition protein 2)
- hhla2 (HHLA2 member of B7 family)
- LOC116406903 (liver-expressed antimicrobial peptide 2-like)
- LOC116410826
- epx (eosinophil peroxidase)
- tnip1 (TNFAIP3 interacting protein 1)
- pglyrp1 (peptidoglycan recognition protein 1)
- myd88 (myeloid differentiation primary response 88)
- otud5 (OTU deubiquitinase 5)
- LOC116406436
- acod1 (aconitate decarboxylase 1)
- h2bc11 (H2B clustered histone 11)
- trib1 (tribbles pseudokinase 1)
- LOC108645141 (uncharacterized LOC108645141)
- LOC116409470
- acod1lb (aconitate decarboxylase 1 like gene b)
- LOC105946938 (interleukin-1 beta-like)
- duox2 (dual oxidase 2)
- traf6 (TNF receptor associated factor 6)
- LOC100496873 (uncharacterized LOC100496873)
- cd86 (T-lymphocyte activation antigen CD86)
- nod1 (nucleotide binding oligomerization domain containing 1)
- pabpn1 (poly(A) binding protein, nuclear 1)
- tnip2 (TNFAIP3 interacting protein 2)
- LOC101731191
- ppp1r11 (protein phosphatase 1 regulatory inhibitor subunit 11)
- h2bc12 (H2B clustered histone 12)
- pdcd1lg2 (programmed cell death 1 ligand 2)
- tlr6 (toll like receptor 6)
- naip (NLR family apoptosis inhibitory protein)
- LOC100135349
- pglyrp1l (pglyrp1 protein like gene 1)
- tnfrsf14 (TNF receptor superfamily member 14)
- rela (RELA proto-oncogene, NF-kB subunit)
- LOC116410827 (whey acidic protein-like)
- acod1la (aconitate decarboxylase 1 like gene a [provisional])
- duox1 (dual oxidase 1)
- tlr1 (toll-like receptor 1)
- tnip3 (TNFAIP3 interacting protein 3)
- LOC100145779 (bactericidal permeability-increasing protein)
- ripk2 (receptor interacting serine/threonine kinase 2)
- LOC116411635 (histone H2B 1.1)
- LOC116407591 (histone H2B 1.1-like)
- LOC100498553 (histone H2B 1.1)
- mpo (myeloperoxidase)
- nlrc4 (NLR family, CARD domain containing 4)
- LOC100485630 (lysozyme g)
- LOC100489320
- bpi.4 (bactericidal permeability increasing protein, gene 4)
- XB5734592 (uncharacterized XB5734592)
- bpil (bactericidal permeability increasing protein like)
- h2bc21 (H2B clustered histone 21)
- cd80 (CD80 molecule)
- rnase4 (ribonuclease A family member 4)
- LOC101731067 (histone H2B 1.1)
- bpi5 (bactericidal permeability increasing protein 5)
- rab14 (RAB14, member RAS oncogene family)
